CDC20B (Homo sapiens): relations recorded in MSigDB transcription factor motif sets

CDC20B has its expression controlled by ATF3; E2F1; E2F4; EBF2; RB1; TFDP1; TFDP2.